# CDP-glycerol diphosphatase activity

Organism: Arabidopsis thaliana
Source: Gene Ontology annotations
Aspect: molecular function
Evidence codes: IBA biological aspect of ancestor; IEA electronic annotation

Catalysis of the reaction: CDP-glycerol + H2O = sn-glycerol 3-phosphate + CMP + 2 H+.

Genes annotated directly (1):
- AT4G24730 (manganese-dependent ADP-ribose/CDP-alcohol diphosphatase-like protein): enables, IEA; IBA

Identifier: GO:0047734
Synonyms: CDP-glycerol pyrophosphatase activity
Parent terms: is a pyrophosphatase activity
